Organism: Homo sapiens
Source: DisGeNET, all sources
Class: Finding

Score 0.1 to 0.3 (7):
- KIF5A (kinesin family member 5A)
- SDHA (succinate dehydrogenase complex flavoprotein subunit A)
- SDHD (succinate dehydrogenase complex subunit D)
- PLAA (phospholipase A2 activating protein)
- AARS2 (alanyl-tRNA synthetase 2, mitochondrial)
- COA8 (cytochrome c oxidase assembly factor 8)
- SDHAF1 (succinate dehydrogenase complex assembly factor 1)

Disease: Progressive leukoencephalopathy
UMLS: C1855010
